# Glycogenosis, Type IB

Organism: Rattus norvegicus
Source: PathWhiz, Enrichment Map gene sets
Note: members projected from human orthologs

Genes (14):
- Aldoa (aldolase, fructose-bisphosphate A)
- Eno1 (enolase 1)
- Fbp1 (fructose-bisphosphatase 1)
- G6pc1 (glucose-6-phosphatase catalytic subunit 1)
- Galm (galactose mutarotase)
- Gpi (glucose-6-phosphate isomerase)
- Hk2 (hexokinase 2)
- Mdh2 (malate dehydrogenase 2)
- Mpc1 (mitochondrial pyruvate carrier 1)
- Pank4 (pantothenate kinase 4)
- Pck1 (phosphoenolpyruvate carboxykinase 1)
- Pgam2 (phosphoglycerate mutase 2)
- Slc25a11 (solute carrier family 25 member 11)
- Tpi1l2 (triosephosphate isomerase 1 like 2)

Identifier: PW122117
